Organism: Homo sapiens
Source: KEA3, STRING library
Content: functional partners from STRING

Associated proteins (1747):
A1BG-AS1, A1CF, AARS1, AARS2, ABR, ABTB1, ACTB, ACTG1, ACTL6A, ACTR1A, AFG2A, AFG2B, AGK, AHCTF1, AHI1, AJUBA, AKAP9, ALB, ALMS1, AMN1, ANAPC1, ANAPC11, ANAPC13, ANAPC4, ANK1,
ANK2, ANK3, ANKAR, ANKDD1A, ANKDD1B, ANKEF1, ANKFY1, ANKHD1, ANKLE1, ANKMY2, ANKRA2, ANKRD1, ANKRD10, ANKRD16, ANKRD17, ANKRD18A, ANKRD18B, ANKRD2, ANKRD20A1, ANKRD20A2P, ANKRD20A3P, ANKRD20A4P, ANKRD22, ANKRD23, ANKRD24,
ANKRD26, ANKRD27, ANKRD28, ANKRD29, ANKRD30A, ANKRD30B, ANKRD30BL, ANKRD35, ANKRD36, ANKRD36B, ANKRD36C, ANKRD37, ANKRD39, ANKRD42, ANKRD44, ANKRD46, ANKRD49, ANKRD50, ANKRD52, ANKRD53, ANKRD54, ANKRD55, ANKRD6, ANKRD60, ANKRD61,
ANKRD62, ANKRD63, ANKRD65, ANKRD66, ANKRD7, ANKRD9, ANKS1A, ANKS1B, ANKS3, ANKS4B, ANKS6, ANLN, ANTXR1, ANXA5, AP2B1, APPBP2, ARF1, ARF3, ARF4, ARF5, ARF6, ARHGAP11A, ARHGAP11B, ARHGAP12, ARHGAP15,
ARHGAP19, ARHGAP27, ARHGAP32, ARHGAP9, ARHGEF28, ARHGEF39, ARL1, ARL10, ARL11, ARL13B, ARL14, ARL15, ARL16, ARL17A, ARL17B, ARL3, ARL4A, ARL4C, ARL4D, ARL5A, ARL5B, ARL5C, ARL6, ARL8A, ARL8B,
ARL9, ARR3, ASB1, ASB10, ASB11, ASB12, ASB13, ASB14, ASB15, ASB16, ASB18, ASB2, ASB3, ASB4, ASB5, ASB6, ASB7, ASB8, ASB9, ASF1A, ASF1B, ASPM, ASPN, ASZ1, ATAD1,
ATAD2, ATAD2B, ATAD5, ATM, ATP11C, ATR, AUNIP, AURKA, AURKB, AURKC, B9D1, B9D2, BARD1, BAZ1A, BAZ1B, BBS2, BBS4, BBS5, BBS9, BCCIP, BCL3, BCR, BICC1, BICD1, BICD2,
BIRC5, BIRC6, BIVM-ERCC5, BLM, BLOC1S2, BORA, BPTF, BRCA1, BRCA2, BRD2, BRD3, BRD4, BRIP1, BRSK1, BRSK2, BRWD1, BRWD3, BTRC, BUB1, BUB1B, BUB1B-PAK6, BUB3, BUD13, C2CD3, C4orf46,
CACUL1, CAMK1G, CAMSAP2, CAND1, CASKIN1, CASKIN2, CASP3, CBX2, CBY1, CC2D1A, CC2D2A, CCDC138, CCDC14, CCDC144A, CCDC15, CCDC18, CCDC34, CCDC6, CCDC77, CCDC78, CCNA1, CCNA2, CCNB1, CCNB2, CCNB3,
CCND1, CCND2, CCND3, CCNE1, CCNE2, CCNF, CCNG1, CCNG2, CCNI, CCNI2, CCNJL, CCNO, CCNP, CCP110, CCT2, CCT5, CCT6A, CDC14A, CDC14B, CDC16, CDC20, CDC20B, CDC23, CDC25A, CDC25B,
CDC25C, CDC27, CDC34, CDC37, CDC37L1, CDC42, CDC45, CDC5L, CDC6, CDC7, CDCA2, CDCA3, CDCA4, CDCA5, CDCA7, CDCA7L, CDCA8, CDK1, CDK11A, CDK11B, CDK14, CDK15, CDK16, CDK17, CDK18,
CDK2, CDK3, CDK4, CDK5RAP2, CDK6, CDKN1A, CDKN2A, CDKN2B, CDKN2C, CDKN2D, CDKN3, CDT1, CELSR1, CELSR2, CELSR3, CENPA, CENPE, CENPF, CENPH, CENPI, CENPK, CENPL, CENPM, CENPN, CENPO,
CENPP, CENPQ, CENPS, CENPT, CENPU, CENPW, CEP104, CEP120, CEP128, CEP131, CEP135, CEP15, CEP152, CEP162, CEP164, CEP170, CEP192, CEP250, CEP290, CEP295, CEP295NL, CEP350, CEP41, CEP43, CEP55,
CEP57, CEP63, CEP68, CEP70, CEP72, CEP76, CEP78, CEP83, CEP85, CEP89, CEP97, CETN1, CETN2, CETN3, CFAP44, CFAP91, CFI, CHAF1A, CHAF1B, CHEK1, CHEK2, CHFR, CHM, CHRNA1, CHRNA10,
CHRNA2, CHRNA3, CHRNA4, CHRNA5, CHRNA6, CHRNA9, CHRNB1, CHRNB2, CHRNB3, CHRNB4, CHRND, CHRNE, CHRNG, CHTF18, CILK1, CIMAP1A, CIMAP3, CINP, CIP2A, CIT, CKAP2, CKAP2L, CKAP5, CKS1B, CKS2,
CLASP1, CLASP2, CLIP1, CLIP4, CLK1, CLK2, CLK3, CLK4, CLSPN, CNTLN, CNTRL, CNTROB, COL22A1, COL28A1, COL4A5, COL9A3, COP1, COPG1, COPG2, CPAP, CPD, CPE, CPLANE2, CPLX4, CPN1,
CPSF6, CPZ, CRACR2A, CREB3, CREBBP, CROCC, CSE1L, CSNK1D, CSNK1E, CSNK2B, CSPP1, CSTF2, CTNS, CTPS1, CTR9, CTTNBP2, CUL1, CUL2, CUL3, CUL5, CXXC5, DARS2, DAW1, DBF4, DBF4B,
DCAF6, DCLK2, DCTN1, DCTN2, DCTN3, DDB1, DDIAS, DDO, DDX11, DDX39A, DDX39B, DDX6, DEK, DEPDC1, DEPDC1B, DERA, DEUP1, DHFR, DIAPH3, DIRAS1, DIRAS2, DIRAS3, DLGAP5, DLL1, DLL4,
DMC1, DMWD, DNA2, DNAAF1, DNAAF11, DNAAF4, DNAI4, DNAJB9, DNAJC21, DNAJC27, DNAJC6, DNAJC9, DNAL1, DNMT1, DNMT3B, DONSON, DRC11, DRC11L, DRC3, DRC4, DSCC1, DSN1, DSTYK, DTL, DUSP1,
DUSP10, DUSP12, DUSP13B, DUSP14, DUSP15, DUSP16, DUSP18, DUSP19, DUSP2, DUSP21, DUSP22, DUSP23, DUSP26, DUSP28, DUSP29, DUSP3, DUSP4, DUSP5, DUSP6, DUSP7, DUSP8, DUSP9, DUT, DVL2, DYNC1H1,
DYNC1I2, DYNLL1, DYNLT1, DYRK1A, DYRK1B, DYRK2, DYRK3, DYRK4, E2F1, E2F2, E2F3, E2F4, E2F5, E2F6, E2F7, E2F8, EBNA1BP2, ECT2, ECT2L, EFEMP1, EHMT1, EHMT2, EIF2S1, EIF3F, EIF4G3,
ELAVL1, ELOA, EME1, EML1, EML2, EML3, EML4, EML5, EML6, ENTR1, EP300, EPB41, EPM2A, ERAS, ERCC4, ERCC5, ERCC6L, ERVV-1, ERVV-2, ESCO1, ESCO2, ESPL1, ESPN, ESPNL, EXO1,
EXOSC10, EZH2, F12, FAM135A, FAN1, FANCA, FANCB, FANCD2, FANCG, FANCI, FANCM, FANK1, FBF1, FBN1, FBN2, FBXL12, FBXL13, FBXL14, FBXL15, FBXL16, FBXL17, FBXL19, FBXL2, FBXL22, FBXL3,
FBXL4, FBXL6, FBXL7, FBXL9P, FBXO3, FBXO39, FBXO43, FBXO5, FBXW11, FBXW5, FBXW7, FCHO1, FCHO2, FEM1A, FEM1B, FEM1C, FEN1, FHDC1, FIGN, FIGNL1, FIRRM, FKBPL, FMN2, FMNL1, FOXJ1,
FOXM1, FOXP1, FOXP2, FOXP3, FOXP4, FST, FURIN, FZR1, G2E3, GABPB1, GABPB2, GAK, GAPDH, GAPDHS, GAPVD1, GAS2L3, GAS7, GATD3, GCNA, GEM, GEN1, GGH, GINS1, GINS2, GINS3,
GINS4, GMNC, GMNN, GNB1L, GPN2, GPR173, GPR20, GPSM2, GRTP1, GTSE1, H1-0, H2AX, H2AZ1, H2AZ2, H2BC21, H3-7, H3C10, H3C12, H3C2, H3C3, H3C8, H4C11, H4C9, HABP2, HACE1,
HAS1, HAS2, HAS3, HASPIN, HAT1, HAUS1, HAUS2, HAUS3, HAUS4, HAUS5, HAUS6, HAUS7, HAUS8, HDAC1, HDAC2, HDAC3, HDAC6, HDLBP, HELLS, HGFAC, HIPK1, HIPK2, HIPK3, HIPK4, HJURP,
HMCN2, HMGA1, HMGB1, HMGB2, HMGB3, HMMR, HNRNPR, HOOK2, HRAS, HSP90AA1, HSP90AB1, HSP90B1, HSPA14, HSPA1A, HSPA1B, HSPA1L, HSPA2, HSPA4, HSPA4L, HSPA5, HSPA8, HSPH1, HTR3A, HTR3B, HTR3C,
HTR3D, HTR3E, IFIT1, IFIT1B, IFIT2, IFIT3, IFIT5, IFT122, IFT140, IFT20, IFT80, IFT88, IGF2BP1, IGF2BP3, IGFLR1, ILK, ILKAP, INCENP, INF2, INPP5E, INTU, INVS, IPO4, IQCB1, IQGAP1,
IQGAP2, IQGAP3, ITPKB, JHY, JMJD7, KANK1, KANK2, KANK3, KANK4, KAT2A, KATNA1, KATNB1, KCNK2, KCNK4, KCTD17, KDM2A, KDM2B, KDM6A, KDM6B, KIAA0586, KIAA0753, KIDINS220, KIF11, KIF12, KIF13A,
KIF13B, KIF14, KIF15, KIF16B, KIF17, KIF18A, KIF18B, KIF19, KIF1A, KIF1B, KIF1C, KIF20A, KIF20B, KIF21A, KIF21B, KIF22, KIF23, KIF24, KIF25, KIF26A, KIF26B, KIF27, KIF2A, KIF2B, KIF2C,
KIF3A, KIF3B, KIF3C, KIF4A, KIF4B, KIF5A, KIF5B, KIF5C, KIF6, KIF7, KIF9, KIFC1, KIFC2, KIFC3, KIZ, KLC1, KLC2, KLC3, KLC4, KLF14, KLHDC2, KLHL21, KLHL22, KNL1, KNSTRN,
KNTC1, KPNA1, KPNA2, KPNA3, KPNA4, KPNA5, KPNA6, KPNA7, KPNB1, KRAS, L1CAM, LARP1B, LATS2, LBR, LGALS1, LGALS4, LIG1, LIG3, LIG4, LIN37, LIN52, LIN54, LIN9, LLGL2, LMNB1,
LMNB2, LNX1, LONRF2, LONRF3, LRG1, LRGUK, LRIG1, LRIG2, LRIG3, LRIT2, LRR1, LRRC23, LRRC40, LRRC43, LRRC45, LRRC46, LRRC49, LRRC56, LRRC59, LRRC61, LRRC9, LRRCC1, LRRIQ1, LRRIQ3, LRRK2,
LSM14A, LSM14B, LSM5, LTAP1, LTBP1, MAD1L1, MAD2L1, MAEL, MAGED2, MAK, MAP1S, MAP3K1, MAP3K14, MAP3K19, MAP3K2, MAP3K3, MAP4, MAP9, MAPKBP1, MAPRE1, MAPRE3, MARK4, MAST1, MAST2, MAST3,
MAST4, MASTL, MATN3, MCIDAS, MCM10, MCM2, MCM3, MCM4, MCM5, MCM6, MCM7, MCM8, MCM9, MCMDC2, MCPH1, MDC1, MDM2, MELK, MFHAS1, MFSD8, MGME1, MIB1, MIB2, MIDEAS, MIS12,
MIS18A, MIS18BP1, MKI67, MKS1, MLF1, MMD, MMD2, MMS22L, MND1, MOB1A, MOB1B, MOB2, MOB3A, MOB3B, MOB3C, MPHOSPH8, MPHOSPH9, MRAS, MSH2, MSH3, MSH6, MTFR2, MTO1, MTPN, MTREX,
MUS81, MYBL1, MYBL2, MYC, MYCBP, MYH1, MYH10, MYH11, MYH13, MYH14, MYH15, MYH2, MYH3, MYH4, MYH6, MYH7, MYH7B, MYH8, MYH9, MYO16, MYO18A, MYO18B, MYO19, MYO1B, MYO5A,
MYO5B, MYO5C, MYO9A, MYO9B, MZT1, MZT2A, MZT2B, NASP, NBR1, NCAPD2, NCAPD3, NCAPG, NCAPG2, NCAPH, NCAPH2, NCOA5, NDC1, NDC80, NDE1, NDEL1, NEDD1, NEDD8, NEDD9, NEIL3, NEK1,
NEK2, NEK6, NEK8, NEK9, NELFCD, NEMP1, NET1, NEURL4, NFKB1, NFKB2, NFKBIA, NFKBIB, NFKBID, NFKBIE, NFKBIZ, NIN, NINL, NIPBL, NKPD1, NLE1, NME7, NOP14, NOTCH1, NPHP1, NPHP3,
NPHP4, NPM1, NPM3, NPNT, NRARP, NRAS, NSD1, NSD2, NSD3, NSF, NSL1, NSUN2, NUDC, NUDT12, NUF2, NUMA1, NUMB, NUMBL, NUP107, NUP153, NUP155, NUP160, NUP205, NUP35, NUP37,
NUP62, NUP62CL, NUP93, NUP98, NUSAP1, NVL, NWD1, NWD2, NXF1, NXF2, NXF2B, NXF3, NXF5, ODAD4, ODF1, ODF2, OFD1, OGT, OIP5, OPTN, ORC1, ORC2, ORC3, ORC4, ORC5,
ORC6, P2RY14, PABPC1, PABPC3, PAFAH1B1, PAICS, PAK1, PAK2, PAK3, PAK4, PAK5, PANK4, PARPBP, PASK, PAX2, PBK, PBRM1, PCLAF, PCM1, PCNA, PCNT, PDE10A, PDE11A, PDE2A, PDE4A,
PDE4B, PDE4C, PDE4D, PDE4DIP, PDE5A, PDE6A, PDE6B, PDE6C, PDE7A, PDE7B, PDE9A, PDS5A, PDS5B, PDZK1IP1, PERM1, PEX1, PEX6, PFN2, PHC1, PHF7, PHIP, PHLDB2, PIBF1, PIDD1, PIMREG,
PKDREJ, PKMYT1, PLAT, PLG, PLK1, PLK2, PLK3, PLK5, PLOD1, PMEL, PMS1, POC1A, POC1B, POC5, PODN, PODNL1, POLA1, POLA2, POLD1, POLE, POLE2, POLQ, POLR1A, POLR2J, PP2D1,
PPAT, PPEF1, PPEF2, PPL, PPM1D, PPM1E, PPM1F, PPM1G, PPM1K, PPM1L, PPP1CA, PPP1CB, PPP1CC, PPP1R12A, PPP1R12B, PPP1R12C, PPP1R16A, PPP1R16B, PPP1R27, PPP1R7, PPP2CA, PPP2CB, PPP2R1A, PPP2R2A, PPP2R2B,
PPP2R2C, PPP2R2D, PPP3CA, PPP3CB, PPP3CC, PPP4C, PPP5C, PPP5D1P, PPP6C, PQBP1, PRAF2, PRC1, PRIM1, PRIM2, PRKACA, PRKAG3, PRKAR2B, PRMT5, PRP4K, PRPF19, PRPF31, PRPF38A, PRR11, PSAT1, PSMC1,
PSMC3, PSMC3IP, PSMD10, PSMD5, PSME3, PSRC1, PSTPIP1, PSTPIP2, PTDSS1, PTEN, PTPA, PTPDC1, PTTG1, PYURF, RAB10, RAB11A, RAB11B, RAB12, RAB13, RAB14, RAB15, RAB25, RAB28, RAB2A, RAB2B,
RAB39A, RAB39B, RAB3IP, RAB40A, RAB40AL, RAB40B, RAB40C, RAB42, RAB44, RAB4A, RAB4B, RAB8A, RAB8B, RABGAP1, RABGAP1L, RABGEF1, RABL2A, RABL2B, RAC1, RAC2, RAC3, RACGAP1, RAD1, RAD18, RAD21,
RAD21L1, RAD23A, RAD23B, RAD50, RAD51, RAD51AP1, RAD51B, RAD51C, RAD51D, RAD52, RAD54B, RAD54L, RAI14, RALA, RALB, RANBP1, RAP1A, RAP1B, RAP2A, RAP2B, RAP2C, RASD1, RASD2, RASEF, RASL10A,
RASL10B, RASL11A, RASL11B, RASL12, RB1, RBBP4, RBBP8, RBFOX1, RBFOX2, RBL1, RBL2, RBM14, RBM46, RBM47, RBX1, RCC1, RCC2, REC8, RECQL, RECQL4, RECQL5, RELA, REM1, REM2, RERG,
RERGL, RETREG1, REV3L, RFC1, RFC2, RFC3, RFC4, RFC5, RFWD3, RFX2, RFXANK, RGL3, RHEB, RHEBL1, RHOA, RHOB, RHOBTB1, RHOBTB2, RHOBTB3, RHOC, RHOD, RHOF, RHOG, RHOH, RHOJ,
RHOQ, RHOT1, RHOT2, RHOU, RHOV, RHOXF2, RIF1, RIOK2, RIPK4, RIT1, RIT2, RMI1, RMI2, RNASEH2A, RNASEL, RND1, RND2, RND3, RNF112, RNF14, RNF17, RNF8, RPA1, RPA3, RPAP3,
RPGR, RPGRIP1L, RPS27A, RPS3A, RPTOR, RRAD, RRAS, RRAS2, RRM1, RRM2, RRM2B, RTKN2, RTTN, RUMY1, RUMY2, RUMY3, RUMY4, RXFP1, RXFP2, SAAL1, SACK1D, SACS, SAMD4A, SAMD4B, SAP30BP,
SAPCD2, SASS6, SAV1, SAXO6, SCGB3A2, SCIN, SCLT1, SCYL3, SDCCAG8, SEH1L, SENP1, SENP2, SENP3, SENP5, SENP6, SENP7, SEPTIN1, SEPTIN10, SEPTIN11, SEPTIN12, SEPTIN14, SEPTIN2, SEPTIN3, SEPTIN4, SEPTIN5,
SEPTIN6, SEPTIN7, SEPTIN8, SEPTIN9, SERPINF2, SERTAD4, SET, SETMAR, SFI1, SGIP1, SGO1, SGO2, SGSM1, SGSM2, SGSM3, SGTA, SGTB, SHANK1, SHANK2, SHCBP1, SHH, SHISAL1, SIRT1, SIRT2, SIRT3,
SIRT5, SKA1, SKA2, SKA3, SKP1, SKP2, SLBP, SLC25A31, SLC25A43, SLC2A10, SLC2A12, SLC2A13, SLC2A6, SLC2A8, SLF1, SLMAP, SLX1A, SLX1B, SMC1A, SMC1B, SMC2, SMC3, SMC4, SMC5, SMC6,
SMPDL3A, SNCAIP, SND1, SNED1, SNN, SNRPA1, SNRPE, SNTN, SNX5, SOS1, SOS2, SP6, SPAG1, SPAG4, SPAG5, SPAG6, SPAST, SPATC1, SPC24, SPC25, SPDL1, SPICE1, SPO11, SPRTN, SQSTM1,
SRPK1, SRSF1, SSH1, SSH2, SSH3, SSNA1, SSRP1, SSX2IP, STAB2, STAG1, STAG2, STAG3, STARD9, STIL, STIP1, STK10, STK38, STK38L, STKLD1, STMN1, STYX, STYXL1, STYXL2, SUGT1, SUN1,
SUN2, SUN3, SUN5, SUV39H1, SUV39H2, SYBU, SYNCRIP, SYS1, TAB1, TACC3, TAF1L, TAF4, TAF4B, TAF5, TAF5L, TANC1, TANC2, TAPBPL, TBC1D10A, TBC1D10B, TBC1D10C, TBC1D12, TBC1D13, TBC1D14, TBC1D15,
TBC1D16, TBC1D17, TBC1D2, TBC1D21, TBC1D25, TBC1D26, TBC1D28, TBC1D29P, TBC1D2B, TBC1D3, TBC1D30, TBC1D31, TBC1D3B, TBC1D3D, TBC1D3F, TBC1D3G, TBC1D3H, TBC1D3K, TBC1D3L, TBC1D5, TBC1D8, TBC1D8B, TBC1D9, TBC1D9B, TBCD,
TBL1X, TBL1XR1, TBL2, TCF19, TCP10L2, TCP10L3, TCTN1, TCTN2, TCTN3, TEC, TEDC2, TEN1-CDK3, TENT5A, TENT5C, TEP1, TERT, TESMIN, TFDP1, TFDP3, TFR2, TICRR, TIMELESS, TIPIN, TK1, TLR1,
TLR10, TLR2, TLR3, TLR4, TLR6, TM2D1, TMEM171, TMEM214, TMEM216, TMEM250, TMEM63A, TMEM63B, TMEM63C, TMEM67, TMPO, TMPRSS15, TMTC1, TMTC2, TMTC3, TMTC4, TMUB1, TNF, TNK1, TNKS, TNKS2,
TNNT1, TNPO1, TNPO2, TNS1, TNS2, TNS3, TNS4, TOMM34, TONSL, TOP2A, TOP2B, TOPBP1, TOPORS, TP53, TP53BP1, TPD52, TPK1, TPR, TPST1, TPST2, TPTE, TPTE2, TPX2, TRAIP, TRAP1,
TRERF1, TRIM23, TRIM37, TRIM59, TRIM67, TRIP12, TRIP13, TRIP6, TROAP, TRPA1, TSG101, TSPYL4, TTBK2, TTC12, TTC16, TTC19, TTC23L, TTC24, TTC28, TTC31, TTC32, TTC33, TTC4, TTC8, TTF2,
TTK, TTLL11, TUBA1A, TUBA1B, TUBA1C, TUBA3C, TUBA3D, TUBA3E, TUBA4A, TUBA8, TUBAL3, TUBB, TUBB1, TUBB2A, TUBB2B, TUBB4A, TUBB4B, TUBB6, TUBB8, TUBB8B, TUBD1, TUBE1, TUBG1, TUBG2, TUBGCP2,
TUBGCP3, TUBGCP4, TUBGCP5, TUBGCP6, TYMS, UACA, UBB, UBBP4, UBC, UBE2A, UBE2B, UBE2C, UBE2D1, UBE2D2, UBE2D3, UBE2D4, UBE2E1, UBE2E2, UBE2E3, UBE2G1, UBE2I, UBE2J1, UBE2K, UBE2L3, UBE2L6,
UBE2N, UBE2O, UBE2R2, UBE2S, UBE2T, UBE2U, UBE2W, UBE2Z, UBTF, UEVLD, UHRF1, UNG, USH1G, USP1, USP28, USP32, USP33, USP39, USP4, USP54, USP6, USP6NL, USP7, VCP, VPS13B,
VPS72, VRK1, VWA1, VWA5A, VWCE, VWDE, WDFY1, WDFY2, WDHD1, WDR1, WDR17, WDR18, WDR20, WDR33, WDR37, WDR38, WDR59, WDR62, WDR64, WDR76, WDR77, WDR90, WEE1, WEE2, WRAP53,
WRN, XRCC3, YWHAE, YWHAG, ZACN, ZBED2, ZBTB39, ZER1, ZFC3H1, ZFYVE9, ZGRF1, ZNF226, ZNF322, ZNF335, ZNF367, ZNF541, ZNHIT6, ZPR1, ZRANB1, ZSWIM2, ZWILCH, ZWINT

Kinase: PLK4 (polo like kinase 4)
